Organism: Homo sapiens
Source: Harmonizome dataset Pathway Commons Protein-Protein Interactions
Set type: interacting protein
Association: protein-protein associations from low-throughput or high-throughput protein-protein interaction data
Measurement: association by data aggregation

Genes (16):
FYN, LIFR, CRLF1, CLCF1, KRTAP4-12, ABL1, IL6ST, LRPPRC, NCK1, APPBP2, PLSCR1, CRAMP1, CNTF, CRK, GRB2, JPT2

Gene list: CNTFR
ciliary neurotrophic factor receptor. This gene encodes a member of the type 1 cytokine receptor family. The encoded protein is the ligand-specific component of a tripartite receptor for ciliary neurotrophic factor, which plays a critical role in neuronal cell survival, differentiation and gene expression. Binding of ciliary neurotrophic factor to the encoded protein recruits the transmembrane components of the receptor, gp130 and leukemia inhibitory factor receptor, facilitating signal transduction. Single nucleotide polymorphisms in this gene may be associated with variations in muscle strength, as well as early onset of eating disorders. Alternatively spliced transcript variants have been observed for this gene. [provided by RefSeq, May 2011] (NCBI Entrez Gene Database, 1271)
Link: http://www.ncbi.nlm.nih.gov/gene/1271
